Organism: Homo sapiens
Source: Harmonizome dataset DisGeNET Gene-Disease Associations
Set type: disease
Association: gene-disease associations curated from genetic association studies
Measurement: genetic association by data aggregation from genome-wide association and other genetic association studies

Genes (7):
- AOX1 (aldehyde oxidase 1)
- MKKS (MKKS centrosomal shuttling protein)
- MOCOS (molybdenum cofactor sulfurase)
- MOCS1 (molybdenum cofactor synthesis 1)
- MOCS2 (molybdenum cofactor synthesis 2)
- TGM2 (transglutaminase 2)
- XDH (xanthine dehydrogenase)

Set: Xanthinuria
A purine-pyrimidine metabolic disorder characterized by deficiency of xanthine oxidase, resulting in excretion of large amounts of xanthine in the urine and the formation of xanthine stones. (Human Disease Ontology, DOID_0060236)
Link: https://www.disgenet.org/browser/0/1/0/C1863688
